# cardiac right ventricle morphogenesis

Organism: Mus musculus
Source: miEAA, miRPathDB GO Biological process mature

microRNAs (1):
mmu-miR-211-5p
